# cell adhesion receptor activity

Organism: Mus musculus
Source: Gene Ontology annotations
Aspect: molecular function
Evidence codes: IEA electronic annotation; ISO sequence orthology

The binding by a cell-adhesion protein on the cell surface to an extracellular matrix component, to mediate adhesion of the cell to the external substrate or to another cell and to initiate intracellular signaling. Cell adhesion receptors include integrins and cadherins.

Genes annotated directly (1):
- Itgb1 (integrin beta 1 (fibronectin receptor beta)): enables, IEA; ISO

Genes annotated directly: contributes to, ISO (4):
Itgad Itgb2l Itgb2 Itgam

Genes annotated directly: enables, ISO (5):
Cd209a Cd209b Cd209c Cd209d Cd209e

Genes annotated directly: contributes to, IEA; ISO (4):
- Itgb3 (integrin beta 3)
- Itgal (integrin alpha L)
- Itgax (integrin alpha X)
- Itga2b (integrin alpha 2b)

Identifier: GO:0004895
Parent terms: is a signaling receptor activity; is a cell adhesion mediator activity
